# H2R.a

Organism: Caenorhabditis elegans
Source: Alliance of Genome Resources curated wild-type expression

post-embryonic cell of pedigree H2R.a

Genes expressed here (2):
- elt-1 (GATA-type domain-containing protein;Transcription factor elt-1): (L2 larva Ce, RNA in situ) PMID:29108019
- lon-3 (Cuticle collagen lon-3): (Nematoda Life Stage, in situ reporter) PMID:12019225

Identifier: WBbt:0007156
Parent terms: is a post-embryonic cell
